miR-760 (seed GGCUCUG)
Homo sapiens, TargetScanHuman 8.0

Members: hsa-miR-760 CGGCUCUGGGUCUGUGGGGA

Method: default predictions from seed matches in 3' UTRs; a lower score predicts stronger repression

Cumulative weighted context++ score -0.4 or lower (111):
- AC068987.1
- AL033381.1
- ANKRD11 (ankyrin repeat domain 11)
- ATXN1L (ataxin 1 like)
- ATXN7 (ataxin 7)
- BCL2L2 (BCL2 like 2)
- BMAL1 (basic helix-loop-helix ARNT like 1)
- C20orf202 (chromosome 20 open reading frame 202)
- C6orf89 (chromosome 6 open reading frame 89)
- CDH8 (cadherin 8)
- CDX2 (caudal type homeobox 2)
- CLASP1 (cytoplasmic linker associated protein 1)
- CLBA1 (clathrin binding box of aftiphilin containing 1)
- CLPP (caseinolytic mitochondrial matrix peptidase proteolytic subunit)
- CNTROB (centrobin, centriole duplication and spindle assembly protein)
- CTSG (cathepsin G)
- DDX11 (DEAD/H-box helicase 11)
- DERL2 (derlin 2)
- DTX4 (deltex E3 ubiquitin ligase 4)
- EBF2 (EBF transcription factor 2)
- EIF1 (eukaryotic translation initiation factor 1)
- ELP6 (elongator acetyltransferase complex subunit 6)
- ENKD1 (enkurin domain containing 1)
- EPB41L3 (erythrocyte membrane protein band 4.1 like 3)
- FABP3 (fatty acid binding protein 3)
- FAM131A (family with sequence similarity 131 member A)
- FAM170B (family with sequence similarity 170 member B)
- FAM222B (family with sequence similarity 222 member B)
- FBXO8 (F-box protein 8)
- FGF1 (fibroblast growth factor 1)
- FNDC5 (fibronectin type III domain containing 5)
- FOXA1 (forkhead box A1)
- FOXC2 (forkhead box C2)
- GABRA4 (gamma-aminobutyric acid type A receptor subunit alpha4)
- GIT1 (GIT ArfGAP 1)
- GMEB2 (glucocorticoid modulatory element binding protein 2)
- GOLGA7 (golgin A7)
- GSDMA (gasdermin A)
- H1-2 (H1.2 linker histone, cluster member)
- H1-3 (H1.3 linker histone, cluster member)
- H1-4 (H1.4 linker histone, cluster member)
- H1-5 (H1.5 linker histone, cluster member)
- H2AC1 (H2A clustered histone 1)
- H2AC15 (H2A clustered histone 15)
- H2AC16 (H2A clustered histone 16)
- H2AC17 (H2A clustered histone 17)
- H2AC18 (H2A clustered histone 18)
- H2AC19 (H2A clustered histone 19)
- H2AC25 (H2A clustered histone 25)
- H2AC4 (H2A clustered histone 4)
- H2AC7 (H2A clustered histone 7)
- H2AC8 (H2A clustered histone 8)
- H2BC1 (H2B clustered histone 1)
- H2BC13 (H2B clustered histone 13)
- H2BC17 (H2B clustered histone 17)
- H2BC21 (H2B clustered histone 21)
- H2BC26 (H2B clustered histone 26)
- H2BC3 (H2B clustered histone 3)
- H2BC6 (H2B clustered histone 6)
- H2BC8 (H2B clustered histone 8)
- H2BC9 (H2B clustered histone 9)
- H3C1 (H3 clustered histone 1)
- H3C10 (H3 clustered histone 10)
- H3C12 (H3 clustered histone 12)
- H3C13 (H3 clustered histone 13)
- H3C14 (H3 clustered histone 14)
- H3C15 (H3 clustered histone 15)
- H3C2 (H3 clustered histone 2)
- H3C3 (H3 clustered histone 3)
- H3C4 (H3 clustered histone 4)
- H3C6 (H3 clustered histone 6)
- H3C7 (H3 clustered histone 7)
- HAUS5 (HAUS augmin like complex subunit 5)
- HBEGF (heparin binding EGF like growth factor)
- HIBADH (3-hydroxyisobutyrate dehydrogenase)
- HOXA2 (homeobox A2)
- IL6 (interleukin 6)
- ISY1-RAB43 (ISY1-RAB43 readthrough)
- KCNA7 (potassium voltage-gated channel subfamily A member 7)
- KXD1 (KxDL motif containing 1)
- LMNB2 (lamin B2)
- MANEAL (mannosidase endo-alpha like)
- MED22 (mediator complex subunit 22)
- OPRL1 (opioid related nociceptin receptor 1)
- OSBPL10 (oxysterol binding protein like 10)
- P3H2 (prolyl 3-hydroxylase 2)
- PDPK1 (3-phosphoinositide dependent protein kinase 1)
- PSMF1 (proteasome inhibitor subunit 1)
- RAB27A (RAB27A, member RAS oncogene family)
- RAB43 (RAB43, member RAS oncogene family)
- RPL36A-HNRNPH2 (RPL36A-HNRNPH2 readthrough)
- RUMY1 (regulator of UNG2 and MKLN1 interacting yippee protein 1)
- RUMY2 (RUMY family member 2)
- RUMY3 (RUMY family member 3)
- SCYL1 (SCY1 like pseudokinase 1)
- SEPTIN8 (septin 8)
- SHMT2 (serine hydroxymethyltransferase 2)
- SNCB (synuclein beta)
- SNN (stannin)
- STARD3 (StAR related lipid transfer domain containing 3)
- STARD7 (StAR related lipid transfer domain containing 7)
- STX3 (syntaxin 3)
- TGFBI (transforming growth factor beta induced)
- TNIP1 (TNFAIP3 interacting protein 1)
- TOMM40L (translocase of outer mitochondrial membrane 40 like)
- TRAM2 (translocation associated membrane protein 2)
- UBE2L6 (ubiquitin conjugating enzyme E2 L6)
- UMODL1-AS1 (UMODL1 antisense RNA 1)
- ZNF22-AS1 (ZNF22 antisense RNA 1)
- ZNF79 (zinc finger protein 79)
- ZSWIM6 (zinc finger SWIM-type containing 6)

Score from -0.4 to -0.2 (166):
ABCA1, AC022532.1, AC074091.13, AF196779.12, AFAP1L2, AKAP3, ALS2, AMBRA1, ANP32B, AP4E1, C16orf54, CAMK2G, CAPN14, CASQ2, CCDC149, CD22, CDCA7L, CDK5R1, CDK6, CHIT1, CISH, CLIP2, CLK3, CRTC2, CSNK2A1,
CTD-2267D19.3, CTD-2330K9.3, CTDSP2, CYB5B, DBNDD2, DCTN2, DGKG, DNAAF9, DOCK7, EFCAB2-AS1, ELOVL6, ENSA, EPHB3, FAM107B, FAM110B, FBXL20, FBXL3, FFAR4, FREM2, FSHR, GALC, GALNT10, GARIN3, GMPR, GPR153,
GPR3, GPR61, GPRC5C, GPX6, GRK5, GSTM5, GTF3C2, GTF3C4, H2AC12, H2AC13, H2BC14, H3-4, H3C11, HARS1, HDX, HES7, HEYL, IRAG1, ITGA9, KCNA6, KCNE5, KCNK5, KIAA0513, LARS2, LPP,
LRRC59, MAFF, MAGED1, MBNL1, MIDEAS, MMP16, MPIG6B, MRTFB, MTUS1, MYL9, MYO18B, NECAP1, NGFR, NLRC5, NOL12, NPAS1, NPTXR, NRAS, NRG2, NUCLEOLIN, OTUD7B, PABPC1L2A, PABPC1L2B, PAK3, PFKFB3,
PGCKA1, PHC2, PIGA, PIK3R5, PIP4K2B, PIP4K2C, POFUT1, PPDPF, PPIP5K1, PPP1R37, PRAF2, PRMT2IP, PRMT6, PSME3, PTP4A2, PUM1, PYGO2, QTMAN, RAD54L2, RASL10B, RAX, RBM19, RBP2, RC3H1, RCBTB1,
RNPS1, SCN2B, SEC24C, SEMA5B, SEPHS2, SH2D4A, SHCBP1, SHISA6, SLC25A34, SLC34A2, SLC46A1, SLC6A1, SLC7A1, SLCO3A1, SMARCE1, SNX1, SNX33, SPSB4, STPG1, SYNGR3, SYNPO2L, SYT2, TEAD2, THRA, TMEM11,
TMEM184B, TMEM221, TMEM44, TOR3A, TOX4, TSC22D3, TSNARE1, UBE2K, UBN1, UBTD2, VASH1, VMAC, WASF2, WDR37, WSB2, ZDHHC9

Score weaker than -0.2, or not scored (291):
SMAD6, KRT32, IFT56, EMILIN3, FMNL3, MYO1F, SERINC5, ZBTB16, NFIB, ABHD15, INAFM1, TMEM200C, SNX21, ZBTB38, ZFAND2B, SDK2, CYB5R1, ATOH8, NDOR1, RNF115, PPP1R15B, STX4, TOP2B, CDHR1, SGTA,
ATXN7L3, WNT2B, SLC7A6, KDM4A, ESRRA, RYBP, ENG, COPS7B, CD248, PAX5, IYD, PDK3, ARHGAP26, TAS1R3, SH3BP2, TMEM98, MEX3A, HMGA2-AS1, XPO5, IFFO2, PRIM2, SHISA4, FKBP5, SLC36A1, HNRNPA1,
IKZF4, PNRC2, AUP1, TRAF4, SMTNL2, NXPH3, SCN8A, ADD2, PSD3, SOCS3, EMP2, DBP, RSF1, PRR14L, MIER2, PRUNE1, GJC1, COL9A2, EVX2, FNDC10, DRP2, ST6GALNAC6, SMG1, SCRT1, RNF19B,
CBX5, PIANP, SLC22A23, CLCN5, PXMP4, NNMT, RAD51D, RRAGD, SHROOM4, HRK, WNK2, PURB, LGALSL, CNN1, PTGIS, NAA50, RALB, EREG, GPR37L1, NUDT11, MOV10, ZCCHC17, LDB1, PTPRF, CDYL2,
ALG14, RMND5A, CNTNAP2, ZNF839, CEP72, ASB6, H2AC14, TSR1, AGFG2, EVI5, GID4, RBFOX2, CDH6, MRRF, MMP15, PTPN9, DPF2, CEP164, DGKI, LIFR, PDE2A, GDI2, DCAF11, LAD1, MAP2K1,
HM13, MEF2B, DHDDS, SDC2, ZNF445, TUBB, PLEKHO1, PLEKHA6, EPB41, MYO5A, LDAH, BEND4, KCNJ3, SZRD1, ANKS6, ATAD2B, TREML2, DELE1, REPS2, SMG6, KRABD3, RNF11, RBM23, NCOR1, TSPAN31,
POC1A, ACVR1B, KAT7, TNPO3, DCLRE1B, PPP2R5E, LAMP3, DENND2B, HLX, NFE2L1, IFNE, NUFIP2, NAP1L1, NCBP3, KIAA1549L, SLC12A6, NACC1, SIT1, WDTC1, PLXNA2, STX6, UBIAD1, TSC22D2, PEAR1, KCNC4,
KPNA4, LINC03040, DNAAF19, TBC1D24, PRKAB2, ZNF395, MSH5, DAGLA, RAD18, CDR1, LSAMP, SLC35F2, RAB3D, STMN3, PHF24, TBC1D20, PARP10, GOLGA7B, FHIP2B, RETREG3, PARD6B, TMEM79, ETS1, RASSF4, SEMA5A,
BMP2K, MAP3K11, ANKRD52, IL1RAPL1, OLFML2A, STX1B, IL13RA1, SPTB, GRAMD1B, PDS5A, YWHAZ, H2BC10, HECW1, IGF2BP1, DUSP1, GLG1, TRPM7, SAP30L, NAALADL2, AQP10, IGDCC3, PACS2, EIF5, NKX2-5, HSPD1,
RAB42, NDUFAF3, RBM28, SESN3, GATAD2B, ATP2B2, INSR, PROM2, EPG5, TRIM27, PHLDB1, CFAP263, HASPIN, MTMR2, FZD4, HNRNPUL1, DENND2C, ABAT, NPFFR1, BMPER, WDFY2, VCF1, POGK, PPP1R18, RNF217,
RP11-10A14.4, LYRM4, ACOX1, CHD8, B4GALT7, SPOCD1, RELCH, DHCR24, ADGRB1, ADARB2, CCDC180, HYCC2, FBXL4, DCUN1D5, HMGCR, NEURL1, KMT2D, SPTBN4, IKZF3, SP8, RPS6KA3, PPP1R10, ZNF641, ACVRL1, SAMD4B,
MAU2, MOCS1, COL12A1, ELAPOR1, ZRANB3, SFT2D2, GFER, CACNA1I, TPRG1, STRBP, SYNPO2, ANKFY1, ADCYAP1R1, MATN2, LHFPL4, H2BC7
